# RN7SL748P

Organism: Homo sapiens
Source: miEAA, NPInter mature

microRNAs (7):
- hsa-miR-211-3p
- hsa-miR-10a-3p
- hsa-miR-204-3p
- hsa-miR-370-3p
- hsa-miR-296-3p
- hsa-miR-10b-3p
- hsa-miR-6893-3p
